V neuron
Drosophila melanogaster, Alliance of Genome Resources curated wild-type expression

A neuron that is one of the two anterior most VUM neurons, and develops from the VUM precursor.

Identifier: FBbt:00001590
Synonyms: V cell
Parent terms: is a larval VUM neuron

Genes expressed here (1):
- abd-A (abdominal A): (embryonic stage 13, immunohistochemistry) PMID:1358590
